Gene set: TG(24:1(15Z)/20:4(8Z,11Z,14Z,17Z)/22:6(4Z,7Z,10Z,13Z,16Z,19Z))
Species: Homo sapiens
Database: Harmonizome dataset HMDB Metabolites of Enzymes
Link: http://www.hmdb.ca/metabolites/HMDB52331
Set type: metabolite
Association: protein-metabolite associations by manual literature curation
Measurement: association by literature curation

Genes (34):
APOA1, APOA4, APOA5, APOB, APOC3, APOE, CD36, CEL, CES1, CETP, CPT1A, CPT1B, CPT2, DGAT1, DGAT2, LIPA, LIPC, LIPE, LIPF, LIPG, LPL, MGLL, MOGAT1, MOGAT2, MOGAT3,
MTTP, P4HB, PLB1, PNLIP, PNLIPRP1, PNLIPRP2, PNPLA3, PNPLA4, SLC27A1
